Relations of Homo sapiens RGPD5 in curated interaction databases, through Pathway Commons

RGPD5 interacts with ABI2 (IntAct/BioGRID) [PMID 28514442, 33961781]; AKIRIN2 (IntAct/BioGRID) [PMID 28514442, 33961781]; ANAPC2 (BioGRID) [PMID 34079125]; ARF6 (BioGRID) [PMID 34079125]; ATG16L1 (BioGRID) [PMID 37689310]; B2M (IntAct/BioGRID) [PMID 28514442, 33961781]; BICD2 (BioGRID) [PMID 33961781]; BORCS6 (BioGRID) [PMID 34079125]; BTF3 (BioGRID) [PMID 33644029]; CCDC136 (IntAct/BioGRID) [PMID 28514442]; CCDC14 (BioGRID) [PMID 34079125]; CCDC74A (BioGRID) [PMID 33961781]; CCDC74B (BioGRID) [PMID 26186194, 33961781]; CCDC92 (BioGRID) [PMID 33961781]; CCT8L2 (BioGRID) [PMID 33961781]; CD81 (BioGRID) [PMID 23463506]; CENPS (BioGRID) [PMID 33961781]; CEP135 (BioGRID) [PMID 34079125]; CFAP184 (BioGRID) [PMID 33961781]; CIAO2A (BioGRID) [PMID 33961781]; CLEC11A (BioGRID) [PMID 26186194]; COIL (BioGRID) [PMID 34079125]; COMTD1 (IntAct/BioGRID) [PMID 26186194, 28514442, 33961781]; COP1 (BioGRID) [PMID 37689310]; CPNE4 (IntAct/BioGRID) [PMID 28514442, 33961781].
RGPD5 interacts with CRYBB3 (BioGRID) [PMID 33961781]; CTBP1 (IntAct) [PMID 35016035]; D2HGDH (BioGRID) [PMID 33961781]; DCTN2 (BioGRID) [PMID 34079125]; DCTN3 (BioGRID) [PMID 33961781]; DHFR (BioGRID) [PMID 33961781]; DISC1 (IntAct/BioGRID) [PMID 31413325, 33961781]; DNAJB8 (BioGRID) [PMID 33961781]; DUSP16 (BioGRID) [PMID 33961781]; EEF1AKMT3 (BioGRID) [PMID 33961781]; ESRP1 (IntAct/BioGRID) [PMID 28514442, 33961781]; EXOC3 (IntAct/BioGRID) [PMID 28514442, 33961781]; FAM136A (IntAct/BioGRID) [PMID 28514442, 33961781]; FGFR1OP2 (BioGRID) [PMID 33961781]; FHL2 (BioGRID) [PMID 33961781]; FKBP6 (BioGRID) [PMID 26186194]; GUSBP5 (BioGRID) [PMID 33961781]; HOOK2 (IntAct) [PMID 34882091]; HSPB8 (BioGRID) [PMID 33961781]; INSYN1 (BioGRID) [PMID 33961781]; KLC3 (BioGRID) [PMID 33961781]; KPNA2 (IntAct/BioGRID) [PMID 28514442, 33961781]; KRT19 (BioGRID) [PMID 34079125]; LGI1 (BioGRID) [PMID 33961781]; LMNA (BioGRID) [PMID 34079125].
RGPD5 interacts with LRRC59 (BioGRID) [PMID 34079125]; MAPRE1 (BioGRID) [PMID 35271311]; MCM2 (BioGRID) [PMID 25963833]; MED4 (BioGRID) [PMID 33961781]; MIA2 (IntAct/BioGRID) [PMID 28514442, 33961781]; MLF1 (BioGRID) [PMID 26186194]; MLLT10 (HPRD) [PMID 11774384]; MLLT6 (BioGRID) [PMID 33961781]; MME (BioGRID) [PMID 17342744]; NCAPH2 (IntAct/BioGRID) [PMID 28514442, 33961781]; NDC80 (BioGRID) [PMID 34079125]; NEK4 (IntAct/BioGRID) [PMID 25798074]; NEMP1 (IntAct/BioGRID) [PMID 28514442, 33961781]; NEURL4 (IntAct) [PMID 29426014]; NPAS1 (BioGRID) [PMID 33961781]; NPIPB6 (BioGRID) [PMID 33961781]; NPTX2 (BioGRID) [PMID 33961781]; NR2E1 (IntAct/BioGRID) [PMID 26186194, 28514442, 33961781]; NUP155 (BioGRID) [PMID 34079125]; NUP43 (BioGRID) [PMID 33961781]; NUP62 (BioGRID) [PMID 33961781]; NXF1 (IntAct/BioGRID) [PMID 28514442, 29395067, 33961781]; NXF2 (IntAct/BioGRID) [PMID 28514442, 33961781]; NXF2B (IntAct/BioGRID) [PMID 28514442, 33961781]; ODAD1 (BioGRID) [PMID 33961781].
RGPD5 interacts with ODAD3 (IntAct/BioGRID) [PMID 26186194, 28514442, 33961781]; PCM1 (BioGRID) [PMID 34079125]; PEX14 (BioGRID) [PMID 34079125]; PSMC5 (IntAct/BioGRID) [PMID 28514442, 33961781]; PSMD10 (BioGRID) [PMID 33961781]; PSMD13 (BioGRID) [PMID 33961781]; PSMD2 (BioGRID) [PMID 33961781]; PSMD7 (BioGRID) [PMID 26186194]; QKI (BioGRID) [PMID 33961781]; RAB5A (BioGRID) [PMID 34079125]; RAN (IntAct/BioGRID/HPRD) [PMID 11774384, 21988832, 28514442, 33961781]; RANGAP1 (BioGRID) [PMID 26344197]; RCC1 (IntAct/BioGRID) [PMID 26186194, 28514442, 33961781]; RET (BioGRID) [PMID 34079125]; RFXANK (BioGRID) [PMID 33961781]; RGPD1 (BioGRID) [PMID 33961781]; RGPD2 (BioGRID) [PMID 33961781]; RICTOR (BioGRID) [PMID 35973513]; RIPPLY3 (IntAct) [PMID 35914814]; RXRB (IntAct) [PMID 20195357]; S100A6 (BioGRID) [PMID 33961781]; SDF4 (BioGRID) [PMID 26186194]; SEC61B (BioGRID) [PMID 34079125]; SEPTIN10 (BioGRID) [PMID 34079125]; SIRT6 (IntAct/BioGRID) [PMID 28514442].
RGPD5 interacts with STIL (BioGRID) [PMID 34079125]; SYNE3 (BioGRID) [PMID 34079125]; TFPT (BioGRID) [PMID 33961781]; TMEM31 (BioGRID) [PMID 33961781]; TMPO (BioGRID) [PMID 34079125]; TNPO1 (BioGRID/HPRD) [PMID 12905863]; TRAF3IP1 (IntAct) [PMID 31413325]; TRAF3IP3 (IntAct/BioGRID) [PMID 28514442, 33961781]; TRIM25 (BioGRID) [PMID 29117863]; TRIM35 (BioGRID) [PMID 33961781]; TSKS (IntAct/BioGRID) [PMID 28514442, 33961781]; TSNAX (IntAct/BioGRID) [PMID 26186194, 28514442, 33961781]; UBXN6 (BioGRID) [PMID 33961781]; UCHL5 (IntAct/BioGRID) [PMID 26186194, 28514442, 33961781]; USP14 (IntAct/BioGRID) [PMID 19615732]; USP20 (IntAct/BioGRID) [PMID 19615732]; VASP (BioGRID) [PMID 34079125]; VPS28 (IntAct/BioGRID) [PMID 26186194, 28514442, 33961781]; YPEL3 (BioGRID) [PMID 33961781]; ZBTB46 (BioGRID) [PMID 26186194].